Organism: Homo sapiens
Source: Enrichr library Orphanet Augmented 2021
Set type: genes associated with a disease
Resource: http://www.orphadata.org/

Genes (101):
CPS1, ALPI, MAGEC1, SCN3A, CDH12, MUC17, CYP2C9, C17orf78, GABRA2, SPANXB1, MAGEA1, TEX9, SLC26A3, SPANXD, NLRP11, CEACAM18, S100G, APOBEC1, ADGRG4, SGCZ, MS4A10, MAGEA6, PCSK1, CHP2, SLC28A2,
LCT, CHRNA7, SI, MAGEA12, REG1B, AC010091, APOA4, FOXR2, ANKRD20A3P, CEACAM20, CNTN5, FABP2, CCDC144NL, TM4SF20, CSAG1, MLN, DMBT1, MYRFL, HNF4G, PRSS2, SPANXA1, ANKRD36BP2, PNLIPRP2, REG3G, SCN2A,
PCDH15, SLC17A8, SLC5A12, TMEM236, PTPRR, SPANXA2, BAGE2, TPTE, NAA11, PES1P1, GBA3, TMPRSS15, REG3A, ANKFN1, MYH15, ANXA13, SSX1, UGT8, SSX6P, SLC10A2, GIMD1, SLC6A19, ANKRD20A8P, PAGE5, CSMD3,
DEFA5, POTEC, MTTP, CXADRP3, GIP, CPA2, HTR4, DEFA6, CLCA1, REG1A, ANKRD30A, UNC5D, CCL25, MALRD1, GABRA3, MS4A18, C3orf85, MEP1B, RBP2, SLC6A5, ASIC5, ERICH4, OR51B4, CHMP1B2P, MAGEC2,
SPANXC

Gene list: Congenital enteropathy due to enteropeptidase deficiency ORPHA:168601
